Organism: Homo sapiens
Source: ChEA3, GTEx co-expression library
Content: the 300 genes whose expression follows the factor's most closely across GTEx samples

Co-expressed genes (300):
ALG10B, SLX4IP, FBXO22, KTN1-AS1, RAD50, ALG10, ALG11, POLH, ASCC3, GTF3C3, PGBD4, ZNF84, CYB5R5, CHAMP1, ZC3HAV1L, NUP37, GUSBP5, EPRS1, SRP72, HESX1, MED1, ANAPC1, ELAC1, LNCTAM34A, LINC00630,
ZNF619, ZNF26, SNRPE, MGAT2, CDC23, ZNF805, TRIAP1, UTP23, HEATR1, XPC, EIF3M, ZNF699, RPS17, RHBDD1, ZZZ3, DPH5, FKTN, SAAL1, TMA16, ZCCHC7, ABCE1, SEC14L1P1, RSPRY1, ERCC8, POMK,
METTL15, MTDH, FANCB, TIGD6, ZNF337-AS1, WRN, CHEK1, YY2, UTP25, SHQ1, SMG8, ZNF225, NOC3L, ZNF813, ZNF264, ETAA1, RIOK2, IARS1, ZCCHC4, TRPM7, TTC27, IGF2BP3, WDR36, NOB1, CCDC122,
PRKDC, SLC30A6, GTF2H3, RSL1D1, ZNF573, ANKRD33B, VIRMA, MRE11, FBXW8, ZNF45, FCF1, MIR34AHG, POLR1F, EIF2S3, UTP15, LINC00449, BRIX1, STX18-AS1, APEX1, CDK4, ZNF287, ZNF845, ZSCAN20, MTX3, POP1,
WARS2, UTP14A, AASDH, MASTL, SPTY2D1, ZBTB24, ZNF625, BRCA2, SERBP1, PARS2, SLC35B2, ZNF765, FBXO4, ZNF670-ZNF695, PTCD2, KTI12, SLC16A1-AS1, ZNF277, SEC23IP, YME1L1, SIKE1, WDR3, TAF2, WDR89, DARS2,
PPAT, MTERF1, TTF2, ZNF268, SRSF10, MAGOHB, METTL2A, KNOP1, MRM2, RARS1, PALB2, METTL18, NIFK, PRPF40A, STAT1, DDX18, ZNF383, GART, RPLP0, TGS1, KRR1, PRRC1, FAM86C2P, TCEA1, PUS10,
NPM1, DUS4L, COX10-DT, UMPS, DHX33, PURPL, KICS2, ZNF215, KLHL9, EIF3A, ZNF724, DBR1, GCC2-AS1, TRMT10A, YARS2, C5orf34, EDA2R, ZNF773, LINC00471, FAM86C1P, TGFBRAP1, PAICS, CDK6, ZNF221, PCDHGB4,
GTF2H2C, SHMT2, MDM2, ZCCHC9, MBTPS2, ZNF850, INTS14, FAM86EP, KCTD18, EIF3D, CYP7B1, FAF2, BCDIN3D, SLC9A7, ALKBH8, NOPCHAP1, PMM2, TAF1A, EIF2AK4, RAD54B, APOOL, PIK3CD-AS2, PSMD5, RPL13AP20, RIC1,
ZNF155, TAS2R31, MSH3, AIMP1, GNAS-AS1, CENPBD1P, CSTF1, YIPF5, MED6, BORA, RFT1, ZNF597, TMEM267, EIF2D, DCAF13, FAM24B, ZNF283, NDC1, RAB3GAP2, TMX1, WDHD1, DSCC1, UTP20, TNPO1, EIF3I,
G3BP1, DPH6, PWP1, RPS2, ZFP64, RPUSD2, WDR43, ZXDA, PCDHGA11, RUMY2, QTRT2, RPL22L1, THG1L, ZNF324B, LINC01023, FPGT, NAT10, QNG1, RRM1, TMEM68, NRAS, TIMM8A, C4orf46, ZNF485, CCDC51,
TRMT5, RECQL, ZNF224, UFL1, GARS1, FDXACB1, ZNF501, CENPI, DIS3, XRCC5, YTHDF2, GLUD1P3, ENTPD1-AS1, CSNK2A1, EIF2A, WDR75, ZNF665, TAMM41, NANP, VRK2, ZNF623, RMND1, THOC2, ZNF234, NOM1,
CHML, SYNCRIP, ZKSCAN3, HMGXB4, SKP2, NEIL3, UBL7-DT, DENR, REST, EXOC4, HAUS1, TAF1, CCT8, ZNF669, NOL11, TARS1, AQR, SCAF11, SMG1P6, RFC3, CASC11, LINC01465, CCNG1, NUFIP1, SP2-AS1

Transcription factor: ZNF717 (zinc finger protein 717)
